Organism: Mus musculus
Source: MSigDB 2026.2.Mm, GO biological process

Members (13):
Cyp3a16, Cyp3a44, Cyp2c66, Cyp2c68, Cyp2c67, Cyp2c69, Cyp1a1, Cyp2e1, Cyp2c65, Cyp3a41a, Cyp3a11, Cyp2c40, Cyp2c54

Gene list: GOBP_LIPID_HYDROXYLATION
lipid hydroxylation
Exact source: GO:0002933
